BIOCARTA_SKP2E2F_PATHWAY
Mus musculus, MSigDB 2026.2.Mm, BioCarta pathways

E2F1 Destruction Pathway. E2F-1 is a transcription factor that regulates the expression of genes involved in the cell cycle and that is involved in progression of the cell cycle from G1 into S phase. Over-expression of E2F-1 can induce cellular transformation and its under-expression can repress apoptosis. Association with the tumor suppressor Rb represses E2F-1 activity, and this repression is relieved when the cdk2/cyclin E complex at the G1 to S phase transition phosphorylates Rb. Like many cell cycle regulators, E2F-1 is regulated through phosphorylation by a cyclin-dependent protein kinase, cdk2/cyclin A, and by proteolytic degradation. Phosphorylation of E2F-1 by cdk2/cyclin A leads to E2F-1 inactivation, blocking DNA binding. E2F-1 is also regulated through degradation in the proteosome at the S/G2 transition. The F box complex that degrades E2F-1 contains components shared with the complexes that target other cell cycle factors for degradation. The F box protein that specifically recruits E2F for ubiquitination and degradation is Skp2. Other components of the SCF complex include Skp1, Cul1, and cdc34. Skp2 expression is cyclical, increasing in the S/G2 transition as E2F-1 is degraded. Knowledge of E2F-1 activity and its regulation form part of the complex set of interactions regulating the cell cycle and potential targets for the treatment of cancer.

Members (9):
Rb1, Cdk2, Tfdp1, Ccne1, Cdc34, E2f1, Ccna1, Skp2, Cul1
